Organism: Homo sapiens
Source: ChEA3 tissue library, circulatory
Content: genes co-expressed with the factor in samples of this tissue

Co-expressed genes (300):
ACAP3, MIB2, MAP3K12, AP1G2, TUBGCP6, SGSM2, ARAP1, GPT, MST1, MROH1, ALG12, MICALL2, CICP14, PLA2G6, SLC9A3, ANO8, IFT140, ADAMTS13, LENG8, RP4-800G7.2, ENGASE, DLG4, D2HGDH, MAPK8IP3, SPPL2B,
TYSND1, RP11-958N24.1, MAN2C1, SLC27A1, SLC26A1, ZSWIM8, ARRDC1, RP13-128O4.3, ACSF2, BBS1, TBC1D3B, NLGN2, KLHL22, PLXNB3, PCDHGC4, CUL9, CLEC4GP1, EME2, CHAD, PLXNB1, RP11-514P8.6, WDR81, MINK1, NEURL4, TRIM3,
PLCD3, NISCH, ABCA2, TMEM94, SAXO4, PACS2, CROCC, SLC12A4, ZNF862, RTEL1-TNFRSF6B, ADAMTS10, TCF15, RP11-1212A22.1, CALCOCO1, SCNN1D, RGS11, GNRHR2P1, PGS1, FOXO6, CORO6, PLEKHH3, GNB3, HSD11B1L, ZNF444, HDAC10,
ATG16L2, TNK2, ZBTB12, WDR24, SLC33A2, BRF1, LAMB2, SLC16A8, FBF1, BTBD2, PPP1R37, PPP1R3F, PI4KAP2, CDK5RAP3, RP11-5A19.5, AC129492.1, MMP25, DNAH1, THTPA, THRA, STX16-NPEPL1, RP11-887P2.3, FAM193B, OSBPL5, TMX2-CTNND1,
ALOX12, POLM, RP11-599B13.6, TMEM129, FCSK, ZNF219, TBC1D3D, PLD3, ABCA7, EXD3, CCDC142, ZBTB7B, CLDN15, ABHD17A, SGSM3, CCDC57, RP11-302M6.4, LZTR1, COL4A6, CYBC1, TBC1D3P5, GPR153, ZNF76, CLCN7, HSD17B1P1,
PCSK4, CCDC154, DMPK, RP11-290H9.2, AMDHD2, KIFC2, ACOT8, DVL2, CTNS, FAM171A2, IMPDH1P10, HES7, FAM167B, WDTC1, AL513122.1, ACADVL, SEC31B, NCKAP5L, TMEM121, F8A2, ZFTRAF1, EVI5L, GPR162, MEGF8, GIGYF1,
CTB-75G16.1, PNPLA6, MAP3K10, PKD1P1, DNASE1L2, TSPEAR, CTD-2135J3.4, CACNB1, RNF123, TMEM80, GGA1, ASPDH, PWWP2B, ACBD4, P3H3, ZDHHC1, USP20, LRP5, SPATA20, P4HTM, MATCAP1, DUSP8P5, TEPSIN, TMEM63A, KIF28P,
HDAC5, ULK1, GPR173, TRIM74, FAM3D, ABCB4, GLI4, TRMT2A, LMTK3, PCED1A, IDUA, LTB4R2, TUBG2, TCIRG1, WASH2P, VMAC, RFNG, KRT19, HEXD, GAA, COQ8B, DTX2P1, FOXO4, CAMTA2, RNF208,
CEACAM19, TG, ABHD8, CCNL2, FBXL9P, CPSF1, APBA3, PILRB, AKAP8L, MED25, ZMIZ2, ZNF692, AC018755.16, NUCB1, NACAD, TYK2, CACFD1, NECAB3, ZNF775, WDR13, RP11-274B21.3, ZBTB22, SH2B1, CASKIN2, CABIN1,
IQSEC3P1, ANKRD9, ZFP41, PRPF40B, OPRL1, CBARP, SLC9A5, SBNO2, CTXN1, SPIN2A, PHOSPHO1, TCAF1P1, RP11-34P13.16, NRBP2, LCAT, PPP6R2, HSPA12B, CMTM1, IL17RC, RP11-206L10.2, WBP1, NFATC4, ZBTB47, MTCL1, ARFRP1,
RP11-100G15.7, PDK2, CERS1, CCDC183, FBXL8, ZNF687, VPS9D1, CDH24, SDHAP2, TBC1D3, HSD17B1, INPPL1, CSPG4P5, FOXA1, CAPN10, TBC1D29P, RP4-669P10.19, TSPAN9, TRIM46, RHBDL1, NYAP1, PEX6, SLC38A10, SELENOO, ABCG4,
TSPY5P, DUX4L50, SGSH, FLYWCH1, ALS2CL, ADCY6, NADSYN1, SEMA4G, RP11-34P13.15, RECQL5, RHPN1, DUX4L9, NEURL2, FAAP100, SEMA4C, NME3, GPAA1P1, CCDC188, MLLT6, PHC1P1, RBM14-RBM4, TSPAN11, GRN, CASTOR3P, RP11-235E17.2

Transcription factor: MZF1 (myeloid zinc finger 1)
